Organism: Mus musculus
Source: MSigDB 2026.2.Mm, Mammalian Phenotype Ontology

Members (7):
- Sost (sclerostin)
- Nfe2 (nuclear factor, erythroid derived 2)
- Gab2 (growth factor receptor bound protein 2-associated protein 2)
- Gja1 (gap junction protein, alpha 1)
- Nos2 (nitric oxide synthase 2, inducible)
- Zfp467 (zinc finger protein 467)
- Gsk3b (glycogen synthase kinase 3 beta)

Gene set: MP_INCREASED_COMPACT_BONE_MASS
greater than normal total amount of compact bone tissue contained in the skeleton
Exact source: MP:0010961
